Gene list: MKRN1
Species: Homo sapiens
Database: Harmonizome dataset Pathway Commons Protein-Protein Interactions
Description: makorin ring finger protein 1. This gene encodes a protein that belongs to a novel class of zinc finger proteins. The encoded protein functions as a transcriptional co-regulator, and as an E3 ubiquitin ligase that promotes the ubiquitination and proteasomal degradation of target proteins. The protein encoded by this gene is thought to regulate RNA polymerase II-catalyzed transcription. Substrates for this protein's E3 ubiquitin ligase activity include the capsid protein of the West Nile virus and the catalytic subunit of the telomerase ribonucleoprotein. This protein controls cell cycle arrest and apoptosis by regulating p21, a cell cycle regulator, and the tumor suppressor protein p53. Pseudogenes of this gene are present on chromosomes 1, 3, 9, 12 and 20, and on the X chromosome. Alternative splicing results in multiple transcript variants encoding different isoforms. [provided by RefSeq, Apr 2014] (NCBI Entrez Gene Database, 23608)
Link: http://www.ncbi.nlm.nih.gov/gene/23608
Set type: interacting protein
Association: protein-protein associations from low-throughput or high-throughput protein-protein interaction data
Measurement: association by data aggregation

Genes (18):
ASH2L CDKN1A CSNK1G1 DUSP23 EXOSC8 FADD HNF4A MAP1LC3B MAX MYC NRF1 TAF1 TERT TP53 UBA52 UBC UBE2D3 UBE2W
